trifunctional protein deficiency pathway
Rattus norvegicus, Rat Genome Database Pathway Ontology annotations

Trifunctional protein deficiency is caused by alteration in the fatty acid beta degradation pathway. Specifically, mutations in the alpha and beta subunits of the mitochondrial enzyme that catalyzes the last three steps, have been linked to this inherited metabolic condition.

Identifier: PW:0001627
Parent terms: is a inborn error of lipid metabolism pathway
Evidence codes: ISO sequence orthology

Genes annotated directly: ISO from SMPDB (14):
- Acadl (acyl-CoA dehydrogenase, long chain)
- Hadhb (hydroxyacyl-CoA dehydrogenase trifunctional multienzyme complex subunit beta)
- Acat1 (acetyl-CoA acetyltransferase 1)
- Acadm (acyl-CoA dehydrogenase medium chain)
- Acadsb (acyl-CoA dehydrogenase, short/branched chain)
- Echs1 (enoyl-CoA hydratase, short chain 1)
- Gcdh (glutaryl-CoA dehydrogenase)
- Cpt1a (carnitine palmitoyltransferase 1A)
- Acadvl (acyl-CoA dehydrogenase, very long chain)
- Hadha (hydroxyacyl-CoA dehydrogenase trifunctional multienzyme complex subunit alpha)
- Acaa2 (acetyl-CoA acyltransferase 2)
- Acads (acyl-CoA dehydrogenase short chain)
- Acsl1 (acyl-CoA synthetase long-chain family member 1)
- Cpt2 (carnitine palmitoyltransferase 2)
